RAB3GAP1 (Homo sapiens): relations recorded in curated interaction databases

RAB3GAP1 interacts with ALK (IntAct/BioGRID) [PMID 35384245]; ALOX5 (IntAct/BioGRID) [PMID 28514442, 33961781]; AP2B1 (IntAct/BioGRID) [PMID 30021884]; ATG2A (IntAct) [PMID 31412244]; ATP2A1 (BioGRID) [PMID 34079125]; B3GAT1 (BioGRID) [PMID 34079125]; BCAP31 (BioGRID) [PMID 34079125]; BCAR1 (BioGRID) [PMID 33001583]; BCAT1 (IntAct/BioGRID) [PMID 26186194, 28514442, 33961781]; BRAF (IntAct/BioGRID) [PMID 28514442, 33961781]; BTN2A1 (IntAct/BioGRID) [PMID 26186194, 28514442, 33961781]; C6orf141 (IntAct/BioGRID) [PMID 28514442, 33961781]; C9orf78 (BioGRID) [PMID 35241646]; CANX (IntAct/BioGRID) [PMID 29568061]; CCDC6 (BioGRID) [PMID 32062451, 35384245]; CCNF (BioGRID) [PMID 36114006]; CFTR (IntAct) [PMID 36012204]; CKAP4 (BioGRID) [PMID 34079125]; CLEC4E (BioGRID) [PMID 34709727]; COG7 (BioGRID) [PMID 33961781]; COP1 (BioGRID) [PMID 37689310]; COPA (BioGRID) [PMID 35271311]; COPB2 (BioGRID) [PMID 35271311]; COPE (BioGRID) [PMID 35271311]; DCAF15 (BioGRID) [PMID 26186194].
RAB3GAP1 interacts with DERL1 (BioGRID) [PMID 34079125]; DISC1 (IntAct) [PMID 31413325]; DMXL2 (BioGRID) [PMID 12786944]; DNAJC1 (BioGRID) [PMID 33957083]; DNAJC25 (BioGRID) [PMID 33957083]; DOCK5 (IntAct/BioGRID) [PMID 28514442, 33961781]; DUSP16 (BioGRID) [PMID 33961781]; EBAG9 (BioGRID) [PMID 34079125]; EGLN3 (BioGRID) [PMID 26972000]; ELOVL5 (BioGRID) [PMID 34079125]; EMD (BioGRID) [PMID 34079125]; ERGIC2 (BioGRID) [PMID 34079125]; FEZ1 (BioGRID) [PMID 16484223]; FEZ2 (BioGRID) [PMID 16484223]; FGFR1 (IntAct/BioGRID) [PMID 35384245]; FIS1 (BioGRID) [PMID 32877691]; FKBP8 (BioGRID) [PMID 32877691]; FLCN (BioGRID) [PMID 28656962]; FLT4 (IntAct/BioGRID) [PMID 35384245]; GABPA (BioGRID) [PMID 22863883]; GALNT12 (BioGRID) [PMID 33961781]; GJD3 (BioGRID) [PMID 34079125]; GMFB (BioGRID) [PMID 33961781]; GNE (BioGRID) [PMID 22863883]; GOLGA1 (BioGRID) [PMID 34079125].
RAB3GAP1 interacts with GSTK1 (IntAct) [PMID 17353931]; GUSBP5 (BioGRID) [PMID 33961781]; HNRNPH1 (BioGRID) [PMID 26760575]; HSD17B11 (BioGRID) [PMID 34079125]; HSD3B7 (BioGRID) [PMID 34079125]; IFI44L (IntAct/BioGRID) [PMID 30833792]; IGF1R (IntAct/BioGRID) [PMID 35384245]; IGF2BP3 (BioGRID) [PMID 35031058]; INSR (IntAct/BioGRID) [PMID 35384245]; KIAA1549 (BioGRID) [PMID 28514442, 33961781]; KTI12 (BioGRID) [PMID 33417976]; LMAN1 (BioGRID) [PMID 22337587]; LMBR1L (BioGRID) [PMID 31073040]; LNPK (BioGRID) [PMID 34079125]; LRRC59 (BioGRID) [PMID 34079125]; MAGEA6 (IntAct) [PMID 17353931]; MAP1LC3A (IntAct/BioGRID) [PMID 20562859]; MAP1LC3B (BioGRID) [PMID 31006538]; MAPT (IntAct) [PMID 35063084]; MARCKS (BioGRID) [PMID 34079125]; MOSPD2 (IntAct) [PMID 29858488]; MSH6 (BioGRID) [PMID 35831314]; MYC (BioGRID) [PMID 29467282]; NCOA7 (BioGRID) [PMID 22863883]; NPHP1 (IntAct/BioGRID) [PMID 26638075].
RAB3GAP1 interacts with NR3C1 (BioGRID) [PMID 31182584]; NTRK1 (BioGRID) [PMID 25921289]; OC90 (BioGRID) [PMID 33961781]; OCIAD1 (BioGRID) [PMID 32877691]; OTULINL (BioGRID) [PMID 31056421]; PAXIP1 (BioGRID) [PMID 22990118]; PCM1 (BioGRID) [PMID 32062451, 35384245]; PCYT1A (BioGRID) [PMID 33961781]; PELO (BioGRID) [PMID 35831314]; PER1 (BioGRID) [PMID 33961781]; PKD1L2 (BioGRID) [PMID 33961781]; PRKN (BioGRID) [PMID 35256949]; PRP4K (BioGRID) [PMID 35831314]; PRTN3 (BioGRID) [PMID 33961781]; PSMC4 (IntAct/BioGRID) [PMID 28514442, 33961781]; PTP4A3 (IntAct) [PMID 17353931]; PTPN1 (BioGRID) [PMID 32877691]; PXMP2 (BioGRID) [PMID 34079125]; RAB22A (BioGRID) [PMID 16923123]; RAB39A (BioGRID) [PMID 16923123]; RAB39B (BioGRID) [PMID 16923123]; RAB3GAP2 (BioGRID/HPRD) [PMID 9733780, 22863883, 24885147, 26344197, 35271311]; RAB5A (BioGRID) [PMID 34079125]; RAB5C (BioGRID) [PMID 34079125]; RAB9A (BioGRID) [PMID 34079125].
RAB3GAP1 interacts with RBBP5 (BioGRID) [PMID 35831314]; RCCD1 (IntAct/BioGRID) [PMID 28514442, 33961781]; REEP3 (BioGRID) [PMID 33961781]; REEP5 (BioGRID) [PMID 34079125]; RET (IntAct/BioGRID) [PMID 32062451, 35384245]; RHOA (BioGRID) [PMID 31871319]; RHOD (BioGRID) [PMID 31871319]; RND2 (BioGRID) [PMID 31871319]; RPH3AL (BioGRID) [PMID 14593078]; RPN1 (BioGRID) [PMID 34079125]; RPN2 (BioGRID) [PMID 34079125]; RXRB (IntAct) [PMID 20195357]; SEC61B (BioGRID) [PMID 34079125]; SEC62 (BioGRID) [PMID 34079125]; SEC63 (BioGRID) [PMID 33957083]; SIRT2 (IntAct/BioGRID) [PMID 26186194, 28514442, 33961781]; SLC25A46 (BioGRID) [PMID 32877691]; SNRNP70 (BioGRID) [PMID 35831314]; SRP14 (BioGRID) [PMID 33961781]; SSR1 (BioGRID) [PMID 34079125]; ST7 (BioGRID) [PMID 29395067]; STIM1 (BioGRID) [PMID 34079125]; STX4 (BioGRID) [PMID 34079125]; SUB1 (BioGRID) [PMID 35831314]; TACR3 (BioGRID) [PMID 33961781].
RAB3GAP1 interacts with TES (BioGRID) [PMID 28378594]; TGM2 (BioGRID) [PMID 33961781]; TIPARP (BioGRID) [PMID 35439318]; TMPO (BioGRID) [PMID 34079125]; TMPRSS11B (BioGRID) [PMID 34709727]; TMPRSS2 (BioGRID) [PMID 34709727]; TMPRSS4 (BioGRID) [PMID 34709727]; TMT1A (BioGRID) [PMID 34079125]; TRIM25 (BioGRID) [PMID 29117863]; TRIM28 (BioGRID) [PMID 29955894]; TRIM67 (BioGRID) [PMID 36215168]; TSEN34 (BioGRID) [PMID 22863883]; TULP3 (BioGRID) [PMID 33187986]; UPF3B (BioGRID) [PMID 35831314]; VAPA (IntAct/BioGRID) [PMID 24885147, 28514442, 33961781, 35271311]; VAPB (IntAct/BioGRID) [PMID 24885147, 26186194, 28514442, 33961781, 35271311]; VCP (BioGRID) [PMID 23383273]; WDR7 (BioGRID/HPRD) [PMID 12786944]; YIPF5 (BioGRID) [PMID 35271311]; ZRANB1 (BioGRID) [PMID 35944360].